CIAO1 (Homo sapiens): relations recorded in MSigDB transcription factor motif sets

CIAO1 has its expression controlled by E4F1; ELK1; GABPA; GABPB2; MEF2A; PAX4; POU2F1; SP1; TCF3; TFAP2A.